Gene list: PMC5354945 F2
Species: Homo sapiens
Database: Enrichr library PFOCR Pathways 2023
Study: PMC5354945
Set type: genes read from a pathway figure of a published paper
Resource: https://pfocr.wikipathways.org/

Genes (10):
CD40, RELA, TRAF3, FADD, RELB, HAP1, CASP3, TRADD, MLKL, TRAF2
